GO term: chromosome, telomeric region
Species: Caenorhabditis elegans
Database: Gene Ontology annotations
Description: The end of a linear chromosome, required for the integrity and maintenance of the end. A chromosome telomere usually includes a region of telomerase-encoded repeats the length of which rarely exceeds 20 bp each and that permits the formation of a telomeric loop (T-loop). The telomeric repeat region is usually preceded by a sub-telomeric region that is gene-poor but rich in repetitive elements. Some telomeres only consist of the latter part (for eg. D. melanogaster telomeres).
Identifier: GO:0000781
Parent terms: is a chromosomal region
Child terms with annotated genes: chromosome, telomeric repeat region (3)
Aspect: cellular component
Evidence codes: IBA biological aspect of ancestor; IDA direct assay; IEA electronic annotation

Genes annotated directly (11):
- rpa-2 (Replication protein A C-terminal domain-containing protein): is active in, IBA
- D1007.8 (Nucleic acid-binding, OB-fold protein): is active in, IBA
- ceh-37 (Homeobox domain-containing protein;Homeobox protein ceh-37): located in, IDA PMID:12711598; IEA
- hrpa-1 (Heterogeneous nuclear ribonucleoprotein A1): located in, IDA PMID:15122256; IEA
- hmg-5 (HMG box-containing protein 5): located in, IDA PMID:14623111; IEA
- mrt-1 (5' exonuclease Apollo): is active in, IBA | located in, IEA
- rpa-4 (RPA_C domain-containing protein;Replication protein A C-terminal domain-containing protein): is active in, IBA
- pot-2 (Protection of telomeres homolog 2): is active in, IDA PMID:18329362 | located in, IEA
- his-24 (Histone 24): located in, IDA PMID:19380489
- sir-2.1 (NAD-dependent protein deacetylase sir-2.1): located in, IDA PMID:19380489
- pot-1 (Protection of telomeres homolog 1): is active in, IDA PMID:18329362 | located in, IDA PMID:23390606; IEA

Genes annotated directly: located in, IEA (10):
clk-2, D1053.2, dot-1.1, dot-1.2, dot-1.3, dot-1.4, dot-1.5, hat-1, pot-3, trt-1

Further genes annotated to more specific terms (3):
rif-1.2, rif-1.1, hpr-17
